# Hypoparathyroidism-sensorineural deafness-renal disease syndrome

Organism: Homo sapiens
Source: Orphanet rare diseases and associated genes

Hypoparathyroidism-sensorineural deafness-renal disease syndrome is a rare, clinically heterogeneous genetic disorder characterized by the triad of hypoparathyroidism (H), sensorineural deafness (D) and renal disease (R).

Associated genes (1):
- GATA3 (GATA binding protein 3): disease-causing germline mutation(s) (loss of function), PMID:10935639 PMID:21120445 PMID:23757620

Identifier: ORPHA:2237
Parent terms: is a Partial deletion of the short arm of chromosome 10 syndrome; is a Rare syndromic genetic deafness; is a Syndromic renal or urinary tract malformation; is a Syndrome with hypoparathyroidism
